autosomal dominant intellectual developmental disorder 66
Homo sapiens, Alliance of Genome Resources disease annotations

An autosomal dominant intellectual developmental disorder characterized by global developmental delay with mildly to moderately impaired intellectual development and mild speech delay that has material basis in heterozygous mutation in the ATP2B1 gene on chromosome 12q21.

Identifier: DOID:0061039
Synonyms: ATP2B1-RELATED DISORDER; autosomal dominant mental retardation 66; MRD66
Parent terms: is a autosomal dominant intellectual developmental disorder
Evidence codes: IAGP association of genotype and phenotype

Associated genes (1):
- ATP2B1 (ATPase plasma membrane Ca2+ transporting 1): implicated, IAGP
